microRNA set: ACAUAGA
Species: Homo sapiens
Database: miEAA, miRBase Seed family mature

microRNAs (1):
hsa-miR-376c-3p
